GO term: pyruvate import into mitochondria
Species: Gallus gallus
Database: Gene Ontology annotations
Description: The process in which pyruvate is transported from the cytosol into the mitochondrial matrix.
Identifier: GO:0006850
Parent terms: is a import into the mitochondrion; is a pyruvate transmembrane transport
Aspect: biological process
Evidence codes: IBA biological aspect of ancestor; IEA electronic annotation

Genes annotated directly (2):
- MPC1L (mitochondrial pyruvate carrier 1-like): involved in, IEA; IBA
- MPC2 (mitochondrial pyruvate carrier 2): involved in, IEA; IBA
